microRNA set: ZFYVE9
Species: Homo sapiens
Database: miEAA, miRTarBase mature

microRNAs (51):
hsa-miR-4684-3p hsa-miR-214-5p hsa-miR-4328 hsa-miR-6768-3p hsa-miR-615-3p hsa-miR-6514-3p hsa-miR-130a-3p hsa-miR-6811-3p hsa-miR-145-5p hsa-miR-4753-5p hsa-miR-5002-3p hsa-miR-3666 hsa-miR-367-5p hsa-miR-93-5p hsa-miR-5195-3p hsa-miR-4295 hsa-miR-7977 hsa-miR-24-3p hsa-miR-222-3p hsa-miR-6758-5p hsa-miR-20b-5p hsa-miR-6856-5p hsa-miR-301b-3p hsa-miR-106a-5p hsa-miR-4796-3p
hsa-miR-519c-3p hsa-miR-4755-3p hsa-miR-4284 hsa-miR-4643 hsa-miR-526b-5p hsa-miR-106b-5p hsa-miR-526b-3p hsa-miR-580-5p hsa-miR-519b-3p hsa-miR-548ah-5p hsa-miR-454-3p hsa-miR-6847-3p hsa-miR-301a-3p hsa-miR-1225-5p hsa-miR-503-3p hsa-miR-1229-5p hsa-miR-519a-3p hsa-miR-141-5p hsa-miR-519d-3p hsa-miR-20a-5p hsa-miR-591 hsa-miR-19a-3p hsa-miR-17-5p hsa-miR-130b-3p hsa-miR-3609
hsa-miR-19b-3p
